positive regulation of eosinophil chemotaxis (GO:2000424)
Homo sapiens, miEAA, GO Annotations indirect mature

microRNAs (20):
hsa-miR-519e-5p, hsa-miR-576-5p, hsa-miR-520h, hsa-miR-515-5p, hsa-miR-7161-5p, hsa-miR-3667-5p, hsa-miR-4744, hsa-miR-5695, hsa-miR-503-3p, hsa-miR-4799-5p, hsa-miR-519d-5p, hsa-miR-4263, hsa-miR-340-5p, hsa-miR-135a-5p, hsa-miR-520g-3p, hsa-miR-335-5p, hsa-miR-548u, hsa-miR-24-3p, hsa-miR-429, hsa-miR-4509
